# oxidoreductase activity, acting on the CH-NH2 group of donors

Organism: Escherichia coli K-12
Source: Gene Ontology annotations
Aspect: molecular function
Evidence codes: IEA electronic annotation

Catalysis of an oxidation-reduction (redox) reaction in which a CH-NH2 group acts as a hydrogen or electron donor and reduces a hydrogen or electron acceptor.

Genes annotated directly (2):
- gltB (glutamate synthase subunit GltB): enables, IEA
- pdxH (pyridoxine/pyridoxamine 5'-phosphate oxidase): enables, IEA

Further genes annotated to more specific terms (6):
dadA gcvP gdhA gltD nadB tynA

Identifier: GO:0016638
Parent terms: is a oxidoreductase activity
Child terms with annotated genes: D-amino-acid dehydrogenase activity (1); glutamate synthase activity (2); oxidoreductase activity, acting on the CH-NH2 group of donors, NAD or NADP as acceptor (1); oxidoreductase activity, acting on the CH-NH2 group of donors, oxygen as acceptor (3); oxidoreductase activity, acting on the CH-NH2 group of donors, disulfide as acceptor (1)
